# ENO4

Organism: Homo sapiens
Source: miEAA, miRTarBase mature

microRNAs (21):
- hsa-miR-1250-3p
- hsa-miR-143-3p
- hsa-miR-153-5p
- hsa-miR-190a-5p
- hsa-miR-190b-5p
- hsa-miR-3201
- hsa-miR-34c-3p
- hsa-miR-3609
- hsa-miR-3614-5p
- hsa-miR-374a-3p
- hsa-miR-4496
- hsa-miR-4708-5p
- hsa-miR-4754
- hsa-miR-4770
- hsa-miR-4791
- hsa-miR-548ah-5p
- hsa-miR-6088
- hsa-miR-6500-3p
- hsa-miR-6755-5p
- hsa-miR-6850-5p
- hsa-miR-8065
